Organism: Homo sapiens
Source: miEAA, NPInter mature

microRNAs (1):
- hsa-miR-23a-3p

microRNA set: UBALD1
